Set: dehydroepiandrosterone sulfate
Species: Homo sapiens
Database: Harmonizome dataset DrugBank Drug Targets
Description: A steroid sulfate that is the 3-sulfate of dehydroepiandrosterone. (Chemical Entities of Biological Interest Ontology, CHEBI_16814)
Link: http://www.drugbank.ca/drugs/DB05804
Set type: drug
Association: protein-drug associations by manual literature curation
Measurement: association by literature curation

Genes (8):
- PTGS2 (prostaglandin-endoperoxide synthase 2)
- SLCO1B3 (solute carrier organic anion transporter family member 1B3)
- SLC22A8 (solute carrier family 22 member 8)
- SLCO1B1 (solute carrier organic anion transporter family member 1B1)
- SLC10A6 (solute carrier family 10 member 6)
- SLCO1A2 (solute carrier organic anion transporter family member 1A2)
- CYP19A1 (cytochrome P450 family 19 subfamily A member 1)
- SLCO2B1 (solute carrier organic anion transporter family member 2B1)
